Organism: Rattus norvegicus
Source: Reactome, Enrichment Map gene sets
Note: members projected from human orthologs

Genes (126):
Rpl9, Rpl15, Eif3d, AABR07029195.1, LOC134480579, Rpl27a, Eif2b1, Rpl8, Rps23, Rplp2, Rpl17, Rps26, Rpl26, Rpl32, Rpl35al8, Rps24, Eif3a, Rps10, LOC120093247, Eif3j, Rpl6, Rpl14, Eif3h, Eif4h, Eif5b,
Rpl36al1, Rps5, Eif3i, Rps28, LOC120097744, Rps9, Rpl11, Rpl37, Eif3f, Eif3m, Ubbl1, Eif2s1, Rpl10a, Rpl34, LOC100910714, Rpl31, Rps2, Rps26-ps13, Rps4x-ps13, Rps8, Eif2s2, Rpl12, Rps29, Rpsa, Rps20,
Rpl39, Rpl13, Rps21, Eif1a, Rpl12-ps2, Rpl35, Eif2b5, Rps7, AABR07060610.1, Eif2b3, Rps6, Eif3e, Rpl9l2, Rps27a, Rpl23al1, Rpl36l3, Rps17, Eif3k, Rpl3, Rpl18a, Rps16, Rpl30, Rps19, Eif4g1, Rpl39l1,
Pabpc1, Rps27, Eif2b4, Rpl3l, Rpl29, Rpl13a, Rpl24, Rps15a, Eif4ebp1, Rpl10, Rpl19, Rpl7, Rpl5, Rps27l, Eif3b, Rpl10l, Rps18, Rpl36a, Eif4a2, Rpl28, Rps13, Rps3a, Eif2s3, Rps25, Rps14,
Rplp0, Rpl38, Eif4e, Rpl12l2, Rpl23, Rpl27, Rpl7a, Rps12l8, Rps11, Rps15, Rps4x, Eif3l, Eif2b2, Eif3c, Eif5, Rplp1, Rpl22l1, Rpl27al3, Eif3g, Rpl22, Rpl4, Rps3, ENSRNOG00000068086, Eif4a1, Rpl18,
Fau

Pathway: Eukaryotic Translation Initiation
Identifier: R-RNO-72613.1
